Transcription factor: ZXDB (zinc finger X-linked duplicated B)
Species: Homo sapiens
Database: ChEA3 tissue library, innate immunity
Content: genes co-expressed with the factor in samples of this tissue

Co-expressed genes (300):
MOB1B, RNF38, ZBTB10, RNF11, KAT2B, SUCO, HNRNPA0, ZBTB18, ZDHHC17, HIPK1, PHF2, DMTF1, DIPK2A, HAPSTR1, SLC25A36, CHML, MAP4K5, CCDC85C, FRS2, NIPA1, CREBZF, SLC4A3, ZBTB5, NR2C2, DYRK1A,
AZIN1, PTP4A1, AJAP1, OR13E1P, BTBD3, TNKS2, ARHGEF7, USP46, AFF3, CDKN1B, PRKAR2B, TTBK2, ZFP28, GRIN1, TAB3, ARPP19, ATXN7L3B, MSL2, SLC39A6, CUL4B, KDM3A, MAPK8, MPRIP, LDLRAD4, KLF12,
SMIM13, LRRC37A16P, ATP8A1, SETBP1, ZRANB1, FAM76B, G3BP2, RSBN1, HSPA13, ANKIB1, EIF4ENIF1, PPP3CB, BMPR2, KRAS, PRKAB2, SETD2, LANCL1, TCF20, SAMD8, ZNF12, FAM199X, GAB1, FBXO11, SH3BP4, PDE4D,
MIER3, ZNF558, GSK3B, ZNF518B, PPM1B, COPS2, DACT1, ZNF618, ERBIN, ZFTA, TRIM44, WDR48, TMEM8B, WDR47, LRRN2, TSC22D2, PRKCI, ADD1, ZBTB41, TBCEL, CLASP2, IPMK, MEX3B, SENP6, CCNG2,
GRIP1, EPHB1, SMAD4, KDM4B, GNB1, ACBD5, CASD1, EXOC5, SNRK, PCNX4, MSL1, DDX17, PTPRS, RUFY3, LONRF1, HNRNPH1, DHX36, KTN1, ZMYND11, NSD3, SEC61A2, SOX4, RALGPS1, PJA2, NAP1L5,
IGSF3, OGA, ABCA2, SERINC1, PAFAH1B1, KCTD3, NUMA1, NSMCE3, TXNDC16, TMOD2, ARHGAP21, PTK7, ARHGAP32, DYNC1H1, CASK, OBSCN, APP, PHC3, AKT3, KAT6B, ASAP2, GABBR1, MAP4K4, DDHD2, PPP2R5E,
SMC5, ZMYM2, ARHGAP5, BOD1L1, ZNF770, DENND5B, RABGAP1, KLHL9, MTURN, KDM3B, TOP2B, MTMR9, CUX2, SCRN1, FBXW11, YPEL1, DHX40, TM9SF3, SCAMP1, DCAF17, CHD3, KMT5B, ANO8, UBN2, ADAM22,
B3GALNT1, CNOT6, RALGAPB, DDX6, SEZ6L, IDS, BCL9, AP2B1, AHSA2P, MBOAT2, ARGLU1, DACH1, MACIR, CPEB3, PHF10, EGLN1, RAB39B, ARRDC4, CHD6, APC, TMEM170A, LRIG1, KIF26B, CAMSAP2, UBE2H,
KDM1A, SESN3, ATP2B4, CELF2, RANBP6, ZNF711, PUM2, TMTC4, PGAP1, SPAST, MATR3, USP43, TRIM23, MAP9, PPP4R3A, DIPK1B, DIPK1A, ANKRD50, JAG1, YWHAZ, KLHL28, SLC12A2, NADK2, ZNF326, KCNH8,
MN1, KLHL42, SEPTIN11, BASP1, FZD7, CDK5R1, TRIO, RNF144A, KIF1B, NCOA1, KLF7, ATAD1, MIB1, TMEM65, CEP290, NKAPD1, KIF3A, ZKSCAN2, NKTR, NBEA, RAB9B, KATNAL1, PTPRA, USP24, HECTD4,
NPR2, USP31, RIMKLB, NCKAP5, AUTS2, CSNK1E, FNBP1L, CADM4, FMR1, PTPN11, RAB11FIP2, PRRC2B, STK39, AKAP9, TNKS, MAP4, KIAA1958, TCF3, NAPB, SEMA3C, TP53BP1, GPM6B, FBXO3, KIFAP3, TTC3,
MBTD1, KIT, TMEM178B, YLPM1, TAOK1, ZEB1, SOCS7, SIN3A, PANK3, GNG2, FAM171B, QKI, CACNA2D1, ATL1, PLCB1, HNRNPDL, PIK3CA, ADGRB3, TMEFF1, SPIN1, CCDC82, CTNNB1, NUDT11, NREP, CHL1
